GO term: post-chaperonin tubulin folding pathway
Species: Mus musculus
Database: Gene Ontology annotations
Description: Completion of folding of alpha- and beta-tubulin; takes place subsequent to chaperonin-mediated partial folding; mediated by a complex of folding cofactors.
Identifier: GO:0007023
Parent terms: is a tubulin complex assembly
Aspect: biological process
Evidence codes: IBA biological aspect of ancestor; IEA electronic annotation; ISO sequence orthology; ISS sequence or structural similarity

Genes annotated directly (6):
- Tbca (tubulin cofactor A): involved in, IEA
- Tbcb (tubulin folding cofactor B): involved in, IEA
- Tbcc (tubulin-specific chaperone C): involved in, IEA; ISS; IBA; ISO
- Tbcd (tubulin-specific chaperone d): involved in, IEA; ISS; ISO
- Tbce (tubulin-specific chaperone E): involved in, ISS; IBA; IEA; ISO
- Tbcel (tubulin folding cofactor E-like): involved in, IBA

Shown not to apply (1):
- Rp2 (retinitis pigmentosa 2 homolog): involved in, ISS
